Disease: Annular Epidermolytic Ichthyosis 2
Species: Rattus norvegicus
Database: Rat Genome Database disease ontology annotations
Description: A disease characterized by erythema and blistering of skin at birth that improves without scarring, as well as palmoplantar keratoderma. Caused by heterozygous mutation in the keratin-1 gene KRT1.
Identifier: DOID:9006935
Synonyms: AEI2
Parent terms: is a Annular Epidermolytic Ichthyosis
Evidence codes: ISO sequence orthology

Genes annotated directly (1):
- Krt1 (keratin 1): ISO from OMIM; ISO from ClinVar PMID:10053007
